Gene list: Transport Of Ribonucleoproteins Into Host Nucleus R-HSA-168271
Species: Homo sapiens
Database: Enrichr library Reactome 2022
Set type: genes taking part in a curated pathway
Resource: https://reactome.org/download-data

Genes (35):
- AAAS (aladin WD repeat nucleoporin)
- BLOC1S6 (biogenesis of lysosomal organelles complex 1 subunit 6)
- GNL3 (G protein nucleolar 3)
- KPNA1 (karyopherin subunit alpha 1)
- KPNB1 (karyopherin subunit beta 1)
- NDC1 (NDC1 transmembrane nucleoporin)
- NUP107 (nucleoporin 107)
- NUP133 (nucleoporin 133)
- NUP153 (nucleoporin 153)
- NUP155 (nucleoporin 155)
- NUP160 (nucleoporin 160)
- NUP188 (nucleoporin 188)
- NUP205 (nucleoporin 205)
- NUP210 (nucleoporin 210)
- NUP214 (nucleoporin 214)
- NUP35 (nucleoporin 35)
- NUP37 (nucleoporin 37)
- NUP42 (nucleoporin 42)
- NUP43 (nucleoporin 43)
- NUP50 (nucleoporin 50)
- NUP54 (nucleoporin 54)
- NUP58 (nucleoporin 58)
- NUP62 (nucleoporin 62)
- NUP85 (nucleoporin 85)
- NUP88 (nucleoporin 88)
- NUP93 (nucleoporin 93)
- NUP98 (nucleoporin 98 and 96 precursor)
- PBRM1 (polybromo 1)
- POM121 (POM121 transmembrane nucleoporin)
- POM121C (POM121 transmembrane nucleoporin C)
- RANBP2 (RAN binding protein 2)
- RNASE7 (ribonuclease A family member 7)
- SEC13 (SEC13 homolog, nuclear pore and COPII component)
- SEH1L (SEH1 like nucleoporin)
- TPR (translocated promoter region, nuclear basket protein)
